Organism: Mus musculus
Source: Alliance of Genome Resources curated wild-type expression
Aspect: anatomical structure

Genes expressed here (6):
- Sox17 (SRY (sex determining region Y)-box 17): (TS27, immunohistochemistry) PMID:39726108
- Sox9 (SRY (sex determining region Y)-box 9): (TS27, immunohistochemistry) PMID:39726108
- Muc5b (mucin 5, subtype B, tracheobronchial): (TS28, immunohistochemistry) PMID:28294161; (TS28, knock-in reporter) PMID:28294161
- Usp48 (ubiquitin specific peptidase 48): (TS28, immunohistochemistry) PMID:25575566
- Foxa2 (forkhead box A2): (TS28, immunohistochemistry) PMID:15567715
- Ihh (Indian hedgehog): (TS28, knock-in reporter) PMID:35765931

Structure: gallbladder epithelium
Identifier: EMAPA:35370
Parent terms: is a liver and biliary system epithelium; part of gallbladder
